# hindlimb morphogenesis

Organism: Canis lupus familiaris
Source: Gene Ontology annotations
Aspect: biological process
Evidence codes: IEA electronic annotation; ISS sequence or structural similarity

The process in which the anatomical structures of the hindlimb are generated and organized.

Genes annotated directly (1):
- TFAP2B (transcription factor AP-2 beta): involved in, IEA; ISS

Further genes annotated to more specific terms (3):
TWIST1, OSR1, TBX4

Identifier: GO:0035137
Parent terms: is a limb morphogenesis
Child terms with annotated genes: embryonic hindlimb morphogenesis (3)
